Organism: Danio rerio
Source: FishEnrichr library GO Biological Process GeneRIF Predicted zscore
Set type: genes predicted for the term from their co-expression with genes already linked to it

Genes (79):
ahr2 ak2 apln arl6ip1 blvrb bmp16 cap1 cbfb cebp1 cebpa csrp1a dysf eif3ha f10 fam53b fhl1b fli1 flna fn1b furina gata1a gfi1b grna havcr1 heatr1
hif1aa hlx1 ifi30a igf1 igfbp1a ilk inpp5d itchb itpr3 jak2a krit1 lmo2 lpp macf1a mcc mef2aa meis1b mical2b mmp25b mpx msna myb myh11a myh9a nme2b.1
nr5a2 p2rx7 p4ha2 pcna pitpnaa prim1 ptpn6 rab1ab rac2 rap1b rpl3 selp slc11a2 slc16a7 slc7a7 snx5 spns2 swap70b tal1 tfr2 tgfb1b tlr5a tlr5b tpm3 tspan36
vclb vegfc wasb zfpm1

Set: definitive hemopoiesis (GO:0060216)
